Gene list: cytochrome complex assembly (GO:0017004)
Species: Drosophila melanogaster
Database: FlyEnrichr library GO Biological Process 2018
Set type: genes annotated to a Gene Ontology biological process

Genes (9):
Cox10, CG3803, Surf1, OXA1L, Cox17, Cox11, Cchl, Scox, Ccdc56
